microRNA set: GO0071377 cellular response to glucagon stimulus
Species: Homo sapiens
Database: miEAA, miRWalk GO mature

microRNAs (60):
- hsa-miR-324-5p
- hsa-miR-1296-5p
- hsa-let-7f-5p
- hsa-miR-103a-3p
- hsa-miR-215-5p
- hsa-miR-19b-3p
- hsa-miR-26b-5p
- hsa-miR-106a-5p
- hsa-miR-196b-5p
- hsa-miR-98-5p
- hsa-miR-92a-3p
- hsa-miR-365a-3p
- hsa-miR-93-5p
- hsa-miR-99a-5p
- hsa-let-7e-5p
- hsa-miR-22-3p
- hsa-miR-17-5p
- hsa-miR-197-3p
- hsa-miR-204-5p
- hsa-miR-96-5p
- hsa-miR-324-3p
- hsa-miR-1-3p
- hsa-let-7d-5p
- hsa-miR-484
- hsa-miR-18a-3p
- hsa-miR-101-3p
- hsa-miR-1301-3p
- hsa-miR-10a-5p
- hsa-miR-30a-5p
- hsa-miR-186-5p
- hsa-miR-25-3p
- hsa-miR-7-5p
- hsa-miR-192-5p
- hsa-miR-335-5p
- hsa-miR-744-5p
- hsa-miR-182-5p
- hsa-miR-320b
- hsa-miR-769-3p
- hsa-miR-29c-3p
- hsa-miR-100-5p
- hsa-miR-1260b
- hsa-miR-423-3p
- hsa-miR-423-5p
- hsa-miR-331-3p
- hsa-miR-877-3p
- hsa-miR-590-3p
- hsa-miR-27b-3p
- hsa-miR-21-5p
- hsa-miR-16-5p
- hsa-miR-124-3p
- hsa-miR-193b-3p
- hsa-miR-33b-5p
- hsa-miR-877-5p
- hsa-miR-615-3p
- hsa-miR-320a-3p
- hsa-miR-23a-3p
- hsa-miR-589-3p
- hsa-let-7b-5p
- hsa-miR-92b-3p
- hsa-miR-155-5p
